Organism: Homo sapiens
Source: Gene Ontology annotations
Aspect: biological process
Evidence codes: IDA direct assay; IMP mutant phenotype

Genes annotated directly (2):
- ALAS1 (5'-aminolevulinate synthase 1): involved in, IDA PMID:17975826
- VDR (vitamin D receptor): involved in, IDA PMID:12016314; IDA (part of phosphate ion transmembrane transport) PMID:32354638

Shown not to apply (1):
- FGFR4 (fibroblast growth factor receptor 4): involved in, IMP PMID:19085950

Further genes annotated to more specific terms (4):
ABCB4, DGKQ, GPBAR1, NR1H4

GO term: response to bile acid
Any process that results in a change in state or activity of a cell or an organism (in terms of movement, secretion, enzyme production, gene expression, etc.) as a result of a bile acid stimulus.
Identifier: GO:1903412
Parent terms: is a response to lipid; is a response to oxygen-containing compound
Child terms with annotated genes: cellular response to bile acid (4)
